Organism: Homo sapiens
Source: singleCellBase
Tissue: Skin

Markers, PMID 31836271 (25):
GAPDH, SLC12A2, PPP1R1B, DBI, KRT18, TPD52L1, AQP5, KRT15, TESC, CLDN10, CA6, PDCD4, ATP1B1, SFRP1, NDRG2, KRT19, ZG16B, LDHA, NCALD, CHCHD10, ENO1, KRT7, ROPN1B, KRT8, SNORC

Markers, PMID 32494013 (3):
- EPCAM (epithelial cell adhesion molecule)
- HAND1 (heart and neural crest derivatives expressed 1)
- TFAP2A (transcription factor AP-2 alpha)

Markers, PMID 32494013 (4):
- EPCAM (epithelial cell adhesion molecule)
- TFAP2A (transcription factor AP-2 alpha)
- TP63 (tumor protein p63)
- WNT6 (Wnt family member 6)

Markers, PMID 32494013 (5):
DLX5, EPCAM, PAX6, SIX1, TFAP2A

Markers, PMID 32494013 (5):
GBX2, PAX8, EPCAM, SIX1, TFAP2A

Markers, PMID 32579974 (5):
- KRT5 (keratin 5)
- KRT1 (keratin 1)
- KRT14 (keratin 14)
- COL17A1 (collagen type XVII alpha 1 chain)
- KRT10 (keratin 10)

Markers, PMID 32579974 (5):
KRT10 KRT1 KRT14 KRT5 MKI67

Markers, PMID 32579974 (4):
- KRT5 (keratin 5)
- KRT10 (keratin 10)
- KRT1 (keratin 1)
- KRT14 (keratin 14)

Markers, PMID 32579974 (6):
- ITGA5 (integrin subunit alpha 5)
- KRT1 (keratin 1)
- KRT10 (keratin 10)
- KRT14 (keratin 14)
- KRT5 (keratin 5)
- VIM (vimentin)

Markers, PMID 31836271 (25):
- AZGP1 (alpha-2-glycoprotein 1, zinc-binding)
- DBI (diazepam binding inhibitor, acyl-CoA binding protein)
- SCGB1D2 (secretoglobin family 1D member 2)
- SCGB2A2 (secretoglobin family 2A member 2)
- STARD10 (StAR related lipid transfer domain containing 10)
- SCGB2A1 (secretoglobin family 2A member 1)
- KRT7 (keratin 7)
- DCD (dermcidin)
- OBP2B (odorant binding protein 2B)
- KRT18 (keratin 18)
- CLDN3 (claudin 3)
- PIP (prolactin induced protein)
- KRT19 (keratin 19)
- PPP1R1B (protein phosphatase 1 regulatory inhibitor subunit 1B)
- AQP5 (aquaporin 5)
- XBP1 (X-box binding protein 1)
- EPCAM (epithelial cell adhesion molecule)
- PLA2G2A (phospholipase A2 group IIA)
- SERHL2 (serine hydrolase like 2)
- MUCL1 (mucin like 1)
- HMGCS2 (3-hydroxy-3-methylglutaryl-CoA synthase 2)
- TSPAN8 (tetraspanin 8)
- CRACR2B (calcium release activated channel regulator 2B)
- SCGB1B2P (secretoglobin family 1B member 2, pseudogene)
- SPINT2 (serine peptidase inhibitor, Kunitz type 2)

Cell type: Epithelial cells, Skin
Subtypes: Nascent surface ectoderm cell; Epidermal progenitors; Anterior cell; Posterior cranial placodes; Basal; Cycling; Differentiating; TSK subpopulation; Secretory cells/epithelial cells
Papers: Transcriptome landscape of myeloid cells in Human skin reveals diversity, rare populations and putative DC progenitors | Hair-bearing human skin generated entirely from pluripotent stem cells | Multimodal Analysis of Composition and Spatial Architecture in Human Squamous Cell Carcinoma
